Organism: Mus musculus
Source: Enrichr library MGI Mammalian Phenotype 2017
Set type: genes associated with a phenotype

Genes (21):
- Stx2 (syntaxin 2)
- Sav1 (salvador family WW domain containing 1)
- Bcl2 (B cell leukemia/lymphoma 2)
- Foxl1 (forkhead box L1)
- Mcm2 (minichromosome maintenance complex component 2)
- Cldn15 (claudin 15)
- E2f4 (E2F transcription factor 4)
- Slc22a4 (solute carrier family 22 (organic cation transporter), member 4)
- Tns3 (tensin 3)
- Brca1 (breast cancer 1, early onset)
- Tgfb3 (transforming growth factor, beta 3)
- Klf5 (Kruppel-like transcription factor 5)
- Crb3 (crumbs family member 3)
- Ep300 (E1A binding protein p300)
- Angpt2 (angiopoietin 2)
- Nkx2-3 (NK2 homeobox 3)
- Runx1t1 (RUNX1 translocation partner 1)
- Ap1m2 (adaptor protein complex AP-1, mu 2 subunit)
- Cx3cr1 (C-X3-C motif chemokine receptor 1)
- Ppargc1a (peroxisome proliferative activated receptor, gamma, coactivator 1 alpha)
- Tgfb2 (transforming growth factor, beta 2)

Set: MP:0008108 abnormal small intestinal villus morphology
